Organism: Drosophila melanogaster
Source: Alliance of Genome Resources curated wild-type expression

Genes expressed here (1):
- Tdc2 (Tyrosine decarboxylase 2): (adult stage, in situ reporter) PMID:20967276

Further genes annotated to more specific terms (1):
Tbh

Structure: adult octopaminergic subesophageal VUM neuron
An unpaired octopaminergic neuron of the VM cluster whose cell body is located on the midline of the gnathal ganglion of the adult brain. The primary neurites of OA-VUM neurons join one of the three median tracts along the anterioposterior axis and mainly innervate the periesophageal region. These neurites follow the tracts toward the posterior ventral area of the esophagus foramen where they symmetrically branch out to innervate the cerebral ganglion and subesophageal zone and in some cases the ventral nerve cord. Two main subtypes can be identified: OA-VUMa and OA-VUMd (Busch et al., 2009; Certel et al., 2010).
Identifier: FBbt:00110154
Synonyms: adult subesophageal ventral unpaired median octopaminergic neuron; OA-VUM; subesophageal ganglion ventral unpaired median neuron
Parent terms: is a unpaired neuron; is a adult octopaminergic subesophageal VM neuron
Child terms with annotated genes: octopaminergic VUMa neuron (2)
